# BARX2 (BARX homeobox 2)

Organism: Homo sapiens
Source: ChEA3 tissue library, retina
Content: genes co-expressed with the factor in samples of this tissue

Co-expressed genes (300):
TNFSF10, ST6GALNAC1, EMCN, SRD5A2, CCL14, CCDC69, MUC15, LY75, CMAHP, PRRG4, POF1B, HP, SLC52A3, DEFB104B, TMEM204, RGCC, C1orf116, OR9M1P, KRTAP29-1, CALCRL, IL2RA, CD93, CPB1, SGPP2, HLA-DRB3,
GRHL2, MMP27, PECAM1, HLA-DRB1, DGKG, UGT1A6, ALOX5AP, VWF, CDH5, GIMAP8, CLEC7A, GIMAP4, ADGRF5, ADGRG2, ABCB1, OAS2, CD34, MYCT1, CASP12, TRAPPC2P10, AOC1, RAMP2, GIMAP6, GS1-410F4.5, LIPM,
ZFP36, RP11-618I10.4, ZNF366, TCIM, ARHGEF15, IGHV3-19, FCGR2C, SUMO1P1, RP11-452D12.1, RP1-229K20.9, CTB-88F18.4, LCP2, TP63, ECSCR, DNAJB8, MMRN2, NMUR2, FGD5, CLEC5A, SCUBE1, BCAS1, OR4A4P, HLA-DQB1, ACTR3BP2, AC005477.1,
LMO2, F8, TAL1, ICAM2, MTND6P17, SLC17A4, ANGPT2, FAM177B, MTND1P16, MTCO1P47, CARM1LP, OR52U1P, GIMAP7, OR1AB1P, SLC34A2, XXBAC-BPG13B8.11, FAM197Y6, RP11-638L3.4, DAZ4, MTND2P2, OPALIN, LCE6A, OR2W1, OR4A44P, RP11-707M1.9,
MTND4P21, CTC-447K7.1, TPD52L3, OR2G3, MTHFD2P2, IGKV2-10, RP3-407E4.3, HNRNPA3P13, RP11-698E18.1, MPZL2, TARDBPP1, BUD31P1, NF1P1, OR8A1, OR5B2, RP11-483E23.2, OR4D2, AC073135.3, OR56A1, KRT127P, OR7A1P, OR4A42P, SLC4A1APP2, TRAV23DV6, IFITM1,
OR4K17, RP11-72M10.7, RP11-335L23.2, AC062016.2, MTND4P5, RP11-693N9.1, RP1-152L7.9, OR5M11, RASSF6, RP11-170L3.6, AC007322.1, SNRPGP7, OR2W2P, AC010154.2, TRIM53BP, GBP2, BMP10, RBMY1HP, APOL3, KIF18BP1, KLF18, RP11-25D10.2, RP11-508N22.11, ZNF736P5Y, MTCO2P7,
FCGR3A, ABCG2, OR7E117P, SAGE3P, LPAR6, NBPF13P, OR8K1, MTCYBP17, RP11-507A3.1, MTND1P3, AC125634.1, RP11-186O14.7, EGLN3, RP11-683L23.6, OTOGL, HNRNPA1P24, OR7E85P, OR8D1, RP5-859I17.2, RBMY2EP, RP11-476J6.1, CLEC2B, AC012078.2, CYP2AC1P, PRSS3P2,
OR52B4, AC009313.2, MTCO1P18, RP11-510P12.1, MTND1P29, RP11-35D5.4, IGLVIV-53, MTND4LP5, OR8B6P, ERG, OFD1P11Y, OR2T5, RP1-232L22__A.1, MTND1P2, CT45A5, HSD3BP2, IGLV4-3, RP11-118B18.3, CLUHP2, RP11-468N14.3, RP11-627K11.5, NIP7P1, RP11-408E5.4, MESTP4, RP11-505K1.1,
RP11-701B6.1, CCDC3, RP11-274E7.1, OR1L3, SLC13A1, OR8G1, MTCO1P43, NR5A2, TSPY4, MTND2P32, RP11-44F14.4, IGHVII-40-1, RP11-793H13.12, FMO2, GLRXP1, RP11-90K18.1, IGHV3-32, OR7E109P, EMX2, OR11K2P, GPX5, MTATP6P7, IGHV3OR16-7, RP11-338I24.1, MARK2P10,
OR52M2P, RP11-25D10.1, BCL9P1, OR51F4P, LRTM3, SMIM35, KIR2DS1, CCER1, IRF6, OR2AI1P, CASP14, MLANA, RPL23P11, SPAM1, KRTAP21-1, OR11H1, C5orf58, RP11-692C24.3, GS1-54N10.1, HNRNPA1P74, IGHVII-31-1, RP11-56P9.11, ZP2, DEFB132, RP11-157L3.3,
OR56A3, OR13C7, CXCL9, TRAV26-2, OR4A9P, OR5B17, OR4C10P, OR6C3, RP11-480G7.3, OR4A40P, OR12D3, AC006326.3, OR5D17P, RP11-813B8.1, OR14J1, IFITM2, RP11-962G15.2, FDPSP6, F5, OR5M10, RP11-597A11.3, OR7G2, AC092013.1, KIR2DL5B, RP11-61D1.2,
MTND6P16, ANHX, OR51F2, CYP3A4, KB-1582A10.2, OR4F13P, OR11J2P, MTND4P34, RP11-323C15.1, IGKV3OR2-5, GOLGA6L22, RPS29P24, RP11-393N4.1, MTND1P24, UGT2B27P, RP11-322A17.3, OR4K11P, GAPDHP50, CH17-60O17.6, KRTAP5-11, OR10J7P, OR2G1P, RP11-113D19.9, HNRNPA1P17, NUTF2P3
